# 3,4-dihydroxybenzoate catabolic process

Organism: Pseudomonas aeruginosa PAO1
Source: Gene Ontology annotations
Aspect: biological process
Evidence codes: IEA electronic annotation

The chemical reactions and pathways resulting in the breakdown of 3,4-dihydroxybenzoate.

Genes annotated directly: involved in, IEA (4):
- pcaB (3-carboxy-cis,cis-muconate cycloisomerase)
- pcaF (beta-ketoadipyl CoA thiolase)
- pcaH (protocatechuate 3,4-dioxygenase subunit beta)
- pcaQ (transcriptional regulator PcaQ)

Identifier: GO:0019619
Synonyms: protocatechuate breakdown; protocatechuate catabolic process; protocatechuate catabolism; protocatechuate degradation
Parent terms: is a catechol-containing compound catabolic process; is a 3,4-dihydroxybenzoate metabolic process; is a monocarboxylic acid catabolic process
